Organism: Xenopus laevis
Source: Alliance of Genome Resources disease annotations
Evidence codes: IEA electronic annotation

Associated genes (1):
- drc4.S (dynein regulatory complex subunit 4 S homeolog): implicated via orthology, IEA based on DRC4 (Hsa)

Disease: primary ciliary dyskinesia 33
A primary ciliary dyskinesia that is characterized by autosomal recessive inheritance with recurrent upper and lower respiratory infections and has material basis in homozygous mutation in the GAS8 gene on chromosome 16q24.
Identifier: DOID:0110619
Synonyms: CILD33; CILIARY DYSKINESIA, PRIMARY, 33, WITHOUT SITUS INVERSUS; GAS8-RELATED DISORDER
Parent terms: is a primary ciliary dyskinesia
